Organism: Rattus norvegicus
Source: Gene Ontology annotations
Aspect: biological process
Evidence codes: IEA electronic annotation; ISO sequence orthology; ISS sequence or structural similarity

Genes annotated directly (6):
- Poglut3 (protein O-glucosyltransferase 3): involved in, ISS; IEA; ISO
- Gxylt2 (glucoside xylosyltransferase 2): involved in, IEA; ISO
- Poglut2 (protein O-glucosyltransferase 2): involved in, ISO
- Xxylt1 (xyloside xylosyltransferase 1): involved in, IEA; ISO
- Gxylt1 (glucoside xylosyltransferase 1): involved in, ISS; IEA; ISO
- Poglut1 (protein O-glucosyltransferase 1): involved in, ISS; ISO

GO term: protein O-linked glycosylation via glucose
A glycoprotein biosynthetic process starting with the covalent linkage of a glucose via a beta-glycosidic bond to the oxygen atom of a serine, threonine or tyrosine side chain in a protein, which can be further elongated with the sequential addition of sugar units resulting in the formation of a protein O-linked glycan.
Identifier: GO:0180059
Parent terms: is a protein O-linked glycosylation
